ATP-dependent protein folding chaperone
Macaca mulatta, Gene Ontology annotations

Binding to a protein or a protein-containing complex to assist the protein folding process, driven by ATP hydrolysis.

Identifier: GO:0140662
Parent terms: is a protein folding chaperone; is a ATP-dependent activity
Aspect: molecular function
Evidence codes: IEA electronic annotation

Genes annotated directly: enables, IEA (20):
A0A1D5Q6J4, CCT2, CCT3, CCT4, CCT5, CCT6A, CCT6B, CCT7, CCT8, CCT8L2, CLPX, DNAJA3, HSP90AA1, HSP90AB1, HSP90B1, HSPD1, LOC693438, LONP1, TCP1, TRAP1
